TGOLN2
Homo sapiens, miEAA, miRTarBase mature

microRNAs (99):
hsa-miR-4518, hsa-miR-20b-5p, hsa-miR-7110-5p, hsa-miR-98-5p, hsa-miR-370-3p, hsa-miR-6835-5p, hsa-miR-4458, hsa-miR-101-3p, hsa-miR-4482-3p, hsa-miR-19a-3p, hsa-miR-5571-5p, hsa-miR-3681-3p, hsa-miR-4694-3p, hsa-miR-6881-3p, hsa-miR-4659b-3p, hsa-miR-3658, hsa-miR-513a-5p, hsa-let-7f-5p, hsa-miR-935, hsa-miR-4455, hsa-miR-6845-3p, hsa-miR-4485-5p, hsa-miR-1976, hsa-miR-7162-3p, hsa-let-7d-5p,
hsa-miR-186-5p, hsa-miR-449b-3p, hsa-miR-664b-3p, hsa-miR-6893-3p, hsa-miR-4659a-3p, hsa-miR-518a-5p, hsa-miR-4432, hsa-miR-5787, hsa-miR-27a-3p, hsa-miR-27b-3p, hsa-miR-6854-5p, hsa-miR-302b-5p, hsa-miR-651-3p, hsa-miR-5003-3p, hsa-miR-4731-5p, hsa-miR-3973, hsa-miR-5696, hsa-miR-370-5p, hsa-miR-6803-5p, hsa-miR-20a-5p, hsa-miR-4505, hsa-miR-17-5p, hsa-let-7c-5p, hsa-miR-1281, hsa-miR-4500,
hsa-miR-670-3p, hsa-miR-128-3p, hsa-miR-6895-3p, hsa-miR-6831-3p, hsa-miR-527, hsa-miR-6778-3p, hsa-miR-6747-3p, hsa-miR-548l, hsa-let-7a-5p, hsa-miR-202-3p, hsa-miR-6830-5p, hsa-miR-1266-5p, hsa-miR-3664-3p, hsa-miR-8087, hsa-miR-498-5p, hsa-miR-6842-5p, hsa-miR-4279, hsa-miR-7159-3p, hsa-miR-19b-3p, hsa-miR-6771-3p, hsa-miR-7-5p, hsa-let-7g-5p, hsa-miR-33a-5p, hsa-miR-93-5p, hsa-miR-302d-5p,
hsa-miR-4722-3p, hsa-miR-579-3p, hsa-miR-6875-3p, hsa-miR-4282, hsa-miR-124-3p, hsa-miR-106b-5p, hsa-miR-499a-5p, hsa-miR-6727-3p, hsa-miR-637, hsa-miR-7150, hsa-miR-877-3p, hsa-let-7i-5p, hsa-let-7b-5p, hsa-miR-16-5p, hsa-miR-6751-5p, hsa-miR-6863, hsa-miR-6757-3p, hsa-miR-6747-5p, hsa-miR-6752-5p, hsa-miR-519d-3p, hsa-let-7e-5p, hsa-miR-216a-3p, hsa-miR-15b-5p, hsa-miR-6793-3p
